Organism: Homo sapiens
Source: Enrichr library DepMap WG CRISPR Screens Sanger CellLines 2019
Set type: genes whose CRISPR knockout reduces the fitness of a cancer cell line
Resource: https://depmap.org/

Genes (445):
COX7C, CHD4, MCPH1, HMGN4, DSTN, RDM1, ZNF441, RUMY4, TAF8, THG1L, KDM2A, GFER, CYSLTR2, MYCN, LAGE3, SFR1, DEFB106B, ZNF431, TAF2, METTL3, SNRPC, KIF14, IPO7, SLX4, GET4,
TELO2, CWC25, CIT, MCMBP, FRG2C, PPAN-P2RY11, TBCC, NUMA1, LDB1, GTF3C3, GAPDH, GNB1L, ISL1, DCLK3, CNOT1, VPS45, MICOS13, NIPBL, DHX33, NUTM2F, KPNA4, REV3L, ZCRB1, STARD7, CNOT9,
MIX23, VPS35, RGPD2, NOL11, PREX2, ZNF212, YWHAE, NXF2, SVBP, BORA, TSEN2, ORC2, RAB24, DDX42, UCHL5, NOC3L, GTF3C5, ATG12, NSMCE4A, SRSF6, UBE3D, VMA12, BARD1, SMS, ZNF486,
ETFRF1, CTC1, SAP130, MMS19, LIMS4, TCEAL9, IL9R, PAPOLA, SNIP1, NT5C3A, ZRANB2, H2AC12, ATP5PF, C5orf15, H2BC5, WRN, CFAP20, MSL1, PRP4K, PDCD6IP, TPRKB, PCP4L1, XRCC3, SLC25A5, RNASEK,
RAD9A, RMI1, GPX4, FDXR, PPP4R2, CHTF8, TFAP2B, CIRSR, MRPL35, DSCC1, PSTK, SURF6, EXOC1, RNASEH1, STN1, CBLL1, HMGB3, MNAT1, PNISR, BCL2, ORC3, INTS13, COX19, KAT6A, RBSN,
VPS29, PAIP2, BRD1, HMGB1, IFNL2, KRTAP5-8, COX20, DEFB129, KRT86, FEN1, CLASRP, SDHD, EIF1AY, KRTAP5-3, SMIM17, DRD5, FDPS, SUPT4H1, PHF12, ZNF85, NOP9, JTB, MAFG, PDCD2, NFE2L3,
ATP5F1C, ATRX, CDAN1, PTAR1, AP3S1, IMMT, OSBP, BUD13, MAGOHB, FZR1, MIS18A, ATP5F1B, LYRM2, SASS6, GLRX3, CEP192, RPL10, CENPO, DOHH, DPY30, TPI1, MED12, HDAC2, MED26, ACO2,
ATP5PO, SINHCAF, POLE3, NUP58, CIAO2A, MT4, BTBD7, CLUH, SHQ1, EXOC4, IREB2, MYH4, CTAGE9, AMBRA1, BOD1L2, VMA22, PRDX3, SOFU1, SRPRB, CABIN1, VRK1, TCERG1, FURIN, CTAG1B, RNF103-CHMP3,
OIP5, TTC4, HSCB, HNRNPA2B1, EMC7, GJC1, RPS19BP1, ISY1-RAB43, LRRC37A3, FANCD2, INS, RFC1, RBM28, TIMM22, MATR3, MRPL45, SREK1IP1, ARMC10, VMA21, FANCI, RPAIN, AKR1D1, HIGD2A, CTBP2, SELENOO,
GTF2IRD2B, NDUFAF2, TBP, ANLN, LY75-CD302, KANSL1, LSM10, ADAT3, TUBB8, DNMT1, POLR1D, FXN, FAM91A1, HNRNPA1, EXOC8, TMEM167A, RBM48, ATF4, MAD2L1BP, VPS13D, RGS13, LGALS9, XAGE3, AIRIM, INO80B,
CMC1, PPP1R1A, ZNF684, PAXBP1, DNAJC19, NBAS, OTUD5, MED1, HSP90B1, NSRP1, HUS1, PTMS, DDX11, ATP5MC2, GOLT1B, IRS2, POLE4, ELP6, ATAD5, H2BC12, NDUFB5, SFSWAP, HSP90AA1, DEFB105A, GAR1,
CRIPT, NHLRC2, ORC5, SMG7, ASH2L, TRMT6, TUBE1, EEF1G, NDOR1, ESCO1, PAICS, XRCC2, SUMO2, MOB4, EIF4G2, CCDC90B, TMEM230, CCNL1, RNASEH2A, ELK1, RTRAF, UBE2D4, HIRA, FAM204A, PIK3CA,
MED8, ZMAT2, BAK1, CEP350, AP1S2, FECH, VEZF1, ANKRD36, TMEM258, ARPC2, RPL26L1, VHL, ANKRD22, WDR83, KRTAP12-4, USP36, NEK2, DPCD, ATP5PB, NASP, VCX, KAT5, CEP55, RNASEH2B, CHORDC1,
ABCB5, LCE5A, EAF1, ZFAND5, ACTR8, LIG1, POLR2M, YY1, PGK1, BTAF1, POU5F1, ZNF141, H2AZ1, NFYB, ZNHIT1, NDE1, TPTE2, CCNYL1, FMC1-LUC7L2, BLM, MPHOSPH8, VCF2, DDX50, LETMD1, XRN1,
INTS5, SNRPA, DIS3, FTSJ3, ATP5PD, CDK6, RAP1B, NXT1, MMGT1, ACTR3B, NAA25, SPRR1B, PPP1R14C, BMPR1A, TRA2B, LLPH, STIL, TIMM23, PPP2R3C, HBS1L, EMC3, DEFB103B, RPS6KB1, ACTR3C, HSPD1,
IGF1R, NOP2, NAE1, RTEL1, UBE2H, MVD, GET3, YIPF5, SSX1, EED, GTF2H2, ZNF705D, MCTS1, ARFRP1, KAT7, MED19, FANCM, NOTCH2NLA, EXOC5, PPIE, IDI1, CCNC, EXOSC10, LARP1B, METAP1,
TXNRD1, DNAAF10, CCDC86, GATA3, HSD17B7, PCM1, TYMS, ABRAXAS1, PHF10, MT1HL1, NUDCD3, CDIN1, RFPL2, WDR46, EIF3K, NSMCE3, GABPB1, PNKP, ATP5MGL, RPN1, VCX2, PSMC5, ESCO2, SGF29, UROS,
PDE6H, HMGN5, DHPS, PPIL1, ASCC3, FBXO11, PALS2, RNASEH2C, ELP5, SUZ12, NONO, CDS2, MAGEA2, CDCA5, NCKAP1, ABHD13, PAIP1, C12orf75, KRTAP4-4, CMTR1

Set: KP-N-YN
